microRNA set: AGE-RAGE signaling pathway in diabetic complications
Species: Homo sapiens
Database: miEAA, KEGG mature

microRNAs (1553):
hsa-let-7a-3p, hsa-let-7a-5p, hsa-let-7b-3p, hsa-let-7b-5p, hsa-let-7c-3p, hsa-let-7c-5p, hsa-let-7d-5p, hsa-let-7e-5p, hsa-let-7f-1-3p, hsa-let-7f-2-3p, hsa-let-7f-5p, hsa-let-7g-3p, hsa-let-7g-5p, hsa-let-7i-5p, hsa-miR-1-3p, hsa-miR-1-5p, hsa-miR-100-3p, hsa-miR-100-5p, hsa-miR-101-3p, hsa-miR-101-5p, hsa-miR-103a-2-5p, hsa-miR-103a-3p, hsa-miR-105-5p, hsa-miR-106a-3p, hsa-miR-106a-5p,
hsa-miR-106b-3p, hsa-miR-106b-5p, hsa-miR-107, hsa-miR-10a-5p, hsa-miR-10b-5p, hsa-miR-1178-3p, hsa-miR-1178-5p, hsa-miR-1180-5p, hsa-miR-1181, hsa-miR-1183, hsa-miR-1184, hsa-miR-1185-1-3p, hsa-miR-1185-2-3p, hsa-miR-1185-5p, hsa-miR-1193, hsa-miR-1197, hsa-miR-1199-3p, hsa-miR-1200, hsa-miR-1202, hsa-miR-1207-3p, hsa-miR-1207-5p, hsa-miR-1208, hsa-miR-122-5p, hsa-miR-1224-3p, hsa-miR-1226-5p,
hsa-miR-1228-3p, hsa-miR-1229-3p, hsa-miR-122b-3p, hsa-miR-122b-5p, hsa-miR-1233-5p, hsa-miR-1234-3p, hsa-miR-1236-3p, hsa-miR-1238-3p, hsa-miR-124-3p, hsa-miR-124-5p, hsa-miR-1243, hsa-miR-1244, hsa-miR-1245b-5p, hsa-miR-1246, hsa-miR-1247-3p, hsa-miR-1248, hsa-miR-1249-3p, hsa-miR-1249-5p, hsa-miR-1250-3p, hsa-miR-1251-5p, hsa-miR-1252-3p, hsa-miR-1252-5p, hsa-miR-1253, hsa-miR-1255a, hsa-miR-1255b-5p,
hsa-miR-1256, hsa-miR-1257, hsa-miR-125a-3p, hsa-miR-125a-5p, hsa-miR-125b-5p, hsa-miR-126-3p, hsa-miR-126-5p, hsa-miR-1260b, hsa-miR-1261, hsa-miR-1265, hsa-miR-1266-3p, hsa-miR-1267, hsa-miR-1268a, hsa-miR-1268b, hsa-miR-127-5p, hsa-miR-1270, hsa-miR-1271-5p, hsa-miR-1272, hsa-miR-1273h-3p, hsa-miR-1273h-5p, hsa-miR-1275, hsa-miR-1276, hsa-miR-1277-5p, hsa-miR-1279, hsa-miR-128-3p,
hsa-miR-1282, hsa-miR-1283, hsa-miR-1284, hsa-miR-1285-3p, hsa-miR-1288-5p, hsa-miR-129-5p, hsa-miR-1293, hsa-miR-1294, hsa-miR-1295b-5p, hsa-miR-1296-5p, hsa-miR-1298-5p, hsa-miR-1299, hsa-miR-1301-3p, hsa-miR-1303, hsa-miR-1305, hsa-miR-1306-3p, hsa-miR-1306-5p, hsa-miR-1307-3p, hsa-miR-130a-3p, hsa-miR-130a-5p, hsa-miR-130b-3p, hsa-miR-130b-5p, hsa-miR-132-3p, hsa-miR-132-5p, hsa-miR-1321,
hsa-miR-1324, hsa-miR-133a-3p, hsa-miR-133b, hsa-miR-134-5p, hsa-miR-1343-3p, hsa-miR-1343-5p, hsa-miR-135a-5p, hsa-miR-135b-5p, hsa-miR-136-5p, hsa-miR-137-3p, hsa-miR-138-2-3p, hsa-miR-138-5p, hsa-miR-139-5p, hsa-miR-140-3p, hsa-miR-140-5p, hsa-miR-141-3p, hsa-miR-141-5p, hsa-miR-142-3p, hsa-miR-142-5p, hsa-miR-143-3p, hsa-miR-143-5p, hsa-miR-144-3p, hsa-miR-144-5p, hsa-miR-145-3p, hsa-miR-145-5p,
hsa-miR-1468-3p, hsa-miR-146a-5p, hsa-miR-146b-5p, hsa-miR-1470, hsa-miR-1471, hsa-miR-147a, hsa-miR-147b-3p, hsa-miR-148a-3p, hsa-miR-148a-5p, hsa-miR-148b-3p, hsa-miR-149-3p, hsa-miR-149-5p, hsa-miR-150-5p, hsa-miR-151a-5p, hsa-miR-151b, hsa-miR-152-3p, hsa-miR-153-3p, hsa-miR-153-5p, hsa-miR-1537-5p, hsa-miR-154-3p, hsa-miR-154-5p, hsa-miR-155-3p, hsa-miR-155-5p, hsa-miR-1587, hsa-miR-15a-3p,
hsa-miR-15a-5p, hsa-miR-15b-5p, hsa-miR-16-1-3p, hsa-miR-16-5p, hsa-miR-17-3p, hsa-miR-17-5p, hsa-miR-181a-2-3p, hsa-miR-181a-5p, hsa-miR-181b-2-3p, hsa-miR-181b-3p, hsa-miR-181b-5p, hsa-miR-181c-5p, hsa-miR-181d-5p, hsa-miR-182-3p, hsa-miR-182-5p, hsa-miR-1827, hsa-miR-183-3p, hsa-miR-183-5p, hsa-miR-184, hsa-miR-185-3p, hsa-miR-185-5p, hsa-miR-186-3p, hsa-miR-186-5p, hsa-miR-187-3p, hsa-miR-187-5p,
hsa-miR-188-5p, hsa-miR-18a-3p, hsa-miR-18a-5p, hsa-miR-18b-3p, hsa-miR-18b-5p, hsa-miR-1908-3p, hsa-miR-1909-5p, hsa-miR-190a-3p, hsa-miR-190a-5p, hsa-miR-190b-5p, hsa-miR-191-5p, hsa-miR-1910-3p, hsa-miR-1912-3p, hsa-miR-1913, hsa-miR-1914-3p, hsa-miR-1915-3p, hsa-miR-1915-5p, hsa-miR-192-3p, hsa-miR-192-5p, hsa-miR-193a-3p, hsa-miR-193a-5p, hsa-miR-193b-3p, hsa-miR-194-5p, hsa-miR-195-5p, hsa-miR-196a-3p,
hsa-miR-196a-5p, hsa-miR-196b-5p, hsa-miR-197-3p, hsa-miR-1972, hsa-miR-1976, hsa-miR-199a-3p, hsa-miR-199a-5p, hsa-miR-199b-3p, hsa-miR-19a-3p, hsa-miR-19a-5p, hsa-miR-19b-1-5p, hsa-miR-19b-2-5p, hsa-miR-19b-3p, hsa-miR-200a-3p, hsa-miR-200b-3p, hsa-miR-200c-3p, hsa-miR-202-3p, hsa-miR-202-5p, hsa-miR-203a-3p, hsa-miR-203a-5p, hsa-miR-203b-3p, hsa-miR-204-3p, hsa-miR-204-5p, hsa-miR-205-3p, hsa-miR-205-5p,
hsa-miR-2054, hsa-miR-206, hsa-miR-208a-3p, hsa-miR-208b-3p, hsa-miR-20a-3p, hsa-miR-20a-5p, hsa-miR-20b-3p, hsa-miR-20b-5p, hsa-miR-21-3p, hsa-miR-21-5p, hsa-miR-210-3p, hsa-miR-211-3p, hsa-miR-211-5p, hsa-miR-2110, hsa-miR-2113, hsa-miR-2114-3p, hsa-miR-2115-3p, hsa-miR-2115-5p, hsa-miR-2116-3p, hsa-miR-2116-5p, hsa-miR-2117, hsa-miR-212-3p, hsa-miR-214-3p, hsa-miR-214-5p, hsa-miR-215-3p,
hsa-miR-215-5p, hsa-miR-216a-3p, hsa-miR-216a-5p, hsa-miR-216b-3p, hsa-miR-216b-5p, hsa-miR-217-5p, hsa-miR-218-1-3p, hsa-miR-218-5p, hsa-miR-219b-3p, hsa-miR-219b-5p, hsa-miR-22-3p, hsa-miR-22-5p, hsa-miR-221-3p, hsa-miR-221-5p, hsa-miR-222-3p, hsa-miR-222-5p, hsa-miR-223-3p, hsa-miR-223-5p, hsa-miR-224-5p, hsa-miR-2276-3p, hsa-miR-2276-5p, hsa-miR-2278, hsa-miR-2355-3p, hsa-miR-2355-5p, hsa-miR-2392,
hsa-miR-23a-3p, hsa-miR-23a-5p, hsa-miR-23b-3p, hsa-miR-23b-5p, hsa-miR-23c, hsa-miR-24-2-5p, hsa-miR-24-3p, hsa-miR-2467-3p, hsa-miR-2467-5p, hsa-miR-25-3p, hsa-miR-25-5p, hsa-miR-2681-5p, hsa-miR-2682-3p, hsa-miR-2682-5p, hsa-miR-26a-1-3p, hsa-miR-26a-5p, hsa-miR-26b-5p, hsa-miR-27a-3p, hsa-miR-27a-5p, hsa-miR-27b-3p, hsa-miR-28-3p, hsa-miR-28-5p, hsa-miR-2861, hsa-miR-296-3p, hsa-miR-296-5p,
hsa-miR-297, hsa-miR-298, hsa-miR-299-3p, hsa-miR-29a-3p, hsa-miR-29a-5p, hsa-miR-29b-1-5p, hsa-miR-29b-2-5p, hsa-miR-29b-3p, hsa-miR-29c-3p, hsa-miR-300, hsa-miR-301a-3p, hsa-miR-301b-3p, hsa-miR-302a-3p, hsa-miR-302a-5p, hsa-miR-302b-3p, hsa-miR-302b-5p, hsa-miR-302c-3p, hsa-miR-302c-5p, hsa-miR-302d-3p, hsa-miR-302d-5p, hsa-miR-302f, hsa-miR-3064-3p, hsa-miR-3065-5p, hsa-miR-30a-3p, hsa-miR-30a-5p,
hsa-miR-30b-3p, hsa-miR-30b-5p, hsa-miR-30c-5p, hsa-miR-30d-3p, hsa-miR-30d-5p, hsa-miR-30e-3p, hsa-miR-30e-5p, hsa-miR-31-5p, hsa-miR-3120-5p, hsa-miR-3122, hsa-miR-3123, hsa-miR-3124-3p, hsa-miR-3125, hsa-miR-3126-5p, hsa-miR-3127-3p, hsa-miR-3127-5p, hsa-miR-3129-5p, hsa-miR-3130-5p, hsa-miR-3134, hsa-miR-3135a, hsa-miR-3135b, hsa-miR-3137, hsa-miR-3140-3p, hsa-miR-3142, hsa-miR-3143,
hsa-miR-3145-5p, hsa-miR-3147, hsa-miR-3148, hsa-miR-3150a-3p, hsa-miR-3150b-3p, hsa-miR-3152-3p, hsa-miR-3152-5p, hsa-miR-3153, hsa-miR-3154, hsa-miR-3156-5p, hsa-miR-3157-3p, hsa-miR-3157-5p, hsa-miR-3158-5p, hsa-miR-3160-3p, hsa-miR-3160-5p, hsa-miR-3161, hsa-miR-3162-3p, hsa-miR-3163, hsa-miR-3164, hsa-miR-3170, hsa-miR-3171, hsa-miR-3175, hsa-miR-3177-5p, hsa-miR-3178, hsa-miR-3179,
hsa-miR-3180-5p, hsa-miR-3183, hsa-miR-3184-5p, hsa-miR-3185, hsa-miR-3186-3p, hsa-miR-3187-5p, hsa-miR-3188, hsa-miR-3189-5p, hsa-miR-3190-3p, hsa-miR-3190-5p, hsa-miR-3191-5p, hsa-miR-3192-5p, hsa-miR-3194-3p, hsa-miR-3194-5p, hsa-miR-3199, hsa-miR-32-5p, hsa-miR-3200-5p, hsa-miR-3202, hsa-miR-320a-3p, hsa-miR-320b, hsa-miR-323a-3p, hsa-miR-323a-5p, hsa-miR-323b-3p, hsa-miR-324-3p, hsa-miR-324-5p,
hsa-miR-326, hsa-miR-328-3p, hsa-miR-329-3p, hsa-miR-329-5p, hsa-miR-330-3p, hsa-miR-330-5p, hsa-miR-331-3p, hsa-miR-335-3p, hsa-miR-335-5p, hsa-miR-337-3p, hsa-miR-338-3p, hsa-miR-339-3p, hsa-miR-33a-3p, hsa-miR-33a-5p, hsa-miR-33b-3p, hsa-miR-33b-5p, hsa-miR-340-5p, hsa-miR-342-3p, hsa-miR-342-5p, hsa-miR-346, hsa-miR-34a-3p, hsa-miR-34a-5p, hsa-miR-34b-3p, hsa-miR-34b-5p, hsa-miR-34c-3p,
hsa-miR-34c-5p, hsa-miR-3529-3p, hsa-miR-3529-5p, hsa-miR-3605-5p, hsa-miR-3606-3p, hsa-miR-3609, hsa-miR-361-5p, hsa-miR-3611, hsa-miR-3612, hsa-miR-3613-3p, hsa-miR-3614-3p, hsa-miR-3614-5p, hsa-miR-3616-3p, hsa-miR-3616-5p, hsa-miR-3617-5p, hsa-miR-3619-3p, hsa-miR-3619-5p, hsa-miR-362-3p, hsa-miR-3620-5p, hsa-miR-3622a-3p, hsa-miR-3622b-3p, hsa-miR-3622b-5p, hsa-miR-363-3p, hsa-miR-363-5p, hsa-miR-3646,
hsa-miR-3648, hsa-miR-3650, hsa-miR-3652, hsa-miR-3658, hsa-miR-365a-3p, hsa-miR-365a-5p, hsa-miR-365b-3p, hsa-miR-365b-5p, hsa-miR-3661, hsa-miR-3662, hsa-miR-3663-5p, hsa-miR-3664-3p, hsa-miR-3665, hsa-miR-3666, hsa-miR-3667-3p, hsa-miR-367-3p, hsa-miR-367-5p, hsa-miR-3672, hsa-miR-3674, hsa-miR-3677-5p, hsa-miR-3678-3p, hsa-miR-3678-5p, hsa-miR-3679-3p, hsa-miR-3679-5p, hsa-miR-3680-3p,
hsa-miR-3681-3p, hsa-miR-3685, hsa-miR-3686, hsa-miR-3689a-3p, hsa-miR-3689b-3p, hsa-miR-3689c, hsa-miR-3689d, hsa-miR-369-3p, hsa-miR-3690, hsa-miR-3691-3p, hsa-miR-3691-5p, hsa-miR-370-3p, hsa-miR-3714, hsa-miR-371a-3p, hsa-miR-371a-5p, hsa-miR-371b-3p, hsa-miR-371b-5p, hsa-miR-372-3p, hsa-miR-372-5p, hsa-miR-373-3p, hsa-miR-373-5p, hsa-miR-374a-3p, hsa-miR-374a-5p, hsa-miR-374b-3p, hsa-miR-374b-5p,
hsa-miR-374c-5p, hsa-miR-375-3p, hsa-miR-376a-3p, hsa-miR-376c-3p, hsa-miR-377-3p, hsa-miR-377-5p, hsa-miR-378a-3p, hsa-miR-378a-5p, hsa-miR-378b, hsa-miR-378c, hsa-miR-378d, hsa-miR-378e, hsa-miR-378f, hsa-miR-378h, hsa-miR-378i, hsa-miR-379-5p, hsa-miR-380-5p, hsa-miR-381-3p, hsa-miR-382-3p, hsa-miR-382-5p, hsa-miR-383-5p, hsa-miR-384, hsa-miR-3907, hsa-miR-3910, hsa-miR-3911,
hsa-miR-3912-5p, hsa-miR-3913-5p, hsa-miR-3914, hsa-miR-3916, hsa-miR-3919, hsa-miR-3922-5p, hsa-miR-3924, hsa-miR-3925-5p, hsa-miR-3926, hsa-miR-3927-3p, hsa-miR-3927-5p, hsa-miR-3928-5p, hsa-miR-3929, hsa-miR-3934-5p, hsa-miR-3936, hsa-miR-3940-5p, hsa-miR-3941, hsa-miR-3942-3p, hsa-miR-3944-5p, hsa-miR-3972, hsa-miR-3973, hsa-miR-3975, hsa-miR-3976, hsa-miR-3977, hsa-miR-3978,
hsa-miR-409-3p, hsa-miR-410-3p, hsa-miR-410-5p, hsa-miR-412-3p, hsa-miR-421, hsa-miR-422a, hsa-miR-423-3p, hsa-miR-423-5p, hsa-miR-424-5p, hsa-miR-425-3p, hsa-miR-425-5p, hsa-miR-4251, hsa-miR-4252, hsa-miR-4253, hsa-miR-4255, hsa-miR-4257, hsa-miR-4260, hsa-miR-4261, hsa-miR-4262, hsa-miR-4263, hsa-miR-4264, hsa-miR-4268, hsa-miR-4269, hsa-miR-4270, hsa-miR-4271,
hsa-miR-4272, hsa-miR-4276, hsa-miR-4277, hsa-miR-4279, hsa-miR-4280, hsa-miR-4282, hsa-miR-4284, hsa-miR-4286, hsa-miR-4287, hsa-miR-429, hsa-miR-4290, hsa-miR-4292, hsa-miR-4294, hsa-miR-4295, hsa-miR-4297, hsa-miR-4300, hsa-miR-4301, hsa-miR-4302, hsa-miR-4306, hsa-miR-4307, hsa-miR-431-5p, hsa-miR-4311, hsa-miR-4314, hsa-miR-4316, hsa-miR-4317,
hsa-miR-4318, hsa-miR-432-3p, hsa-miR-4324, hsa-miR-4325, hsa-miR-4328, hsa-miR-433-3p, hsa-miR-4418, hsa-miR-4420, hsa-miR-4422, hsa-miR-4423-5p, hsa-miR-4424, hsa-miR-4425, hsa-miR-4426, hsa-miR-4430, hsa-miR-4433a-3p, hsa-miR-4433b-3p, hsa-miR-4433b-5p, hsa-miR-4434, hsa-miR-4436a, hsa-miR-4436b-3p, hsa-miR-4438, hsa-miR-4441, hsa-miR-4446-3p, hsa-miR-4446-5p, hsa-miR-4448,
hsa-miR-4452, hsa-miR-4453, hsa-miR-4454, hsa-miR-4455, hsa-miR-4457, hsa-miR-4458, hsa-miR-4463, hsa-miR-4464, hsa-miR-4467, hsa-miR-4468, hsa-miR-4469, hsa-miR-4476, hsa-miR-4478, hsa-miR-448, hsa-miR-4480, hsa-miR-4482-3p, hsa-miR-4482-5p, hsa-miR-4483, hsa-miR-4486, hsa-miR-4490, hsa-miR-4492, hsa-miR-4493, hsa-miR-4496, hsa-miR-4497, hsa-miR-4498,
hsa-miR-449a, hsa-miR-449b-3p, hsa-miR-449b-5p, hsa-miR-449c-5p, hsa-miR-4500, hsa-miR-4501, hsa-miR-4502, hsa-miR-4504, hsa-miR-4505, hsa-miR-450a-1-3p, hsa-miR-450a-2-3p, hsa-miR-450a-5p, hsa-miR-450b-5p, hsa-miR-4514, hsa-miR-4516, hsa-miR-4517, hsa-miR-451a, hsa-miR-451b, hsa-miR-452-5p, hsa-miR-4524a-3p, hsa-miR-4524a-5p, hsa-miR-4524b-3p, hsa-miR-4524b-5p, hsa-miR-4525, hsa-miR-4528,
hsa-miR-4529-5p, hsa-miR-4531, hsa-miR-4533, hsa-miR-4534, hsa-miR-4537, hsa-miR-4538, hsa-miR-454-3p, hsa-miR-454-5p, hsa-miR-455-3p, hsa-miR-455-5p, hsa-miR-4632-3p, hsa-miR-4632-5p, hsa-miR-4633-3p, hsa-miR-4635, hsa-miR-4638-3p, hsa-miR-4638-5p, hsa-miR-4639-3p, hsa-miR-4640-3p, hsa-miR-4643, hsa-miR-4644, hsa-miR-4646-3p, hsa-miR-4646-5p, hsa-miR-4647, hsa-miR-4649-3p, hsa-miR-4651,
hsa-miR-4652-3p, hsa-miR-4653-3p, hsa-miR-4656, hsa-miR-4659a-3p, hsa-miR-4659b-3p, hsa-miR-466, hsa-miR-4660, hsa-miR-4662b, hsa-miR-4664-5p, hsa-miR-4665-5p, hsa-miR-4666a-3p, hsa-miR-4666a-5p, hsa-miR-4666b, hsa-miR-4667-3p, hsa-miR-4667-5p, hsa-miR-4668-5p, hsa-miR-4671-5p, hsa-miR-4672, hsa-miR-4675, hsa-miR-4676-3p, hsa-miR-4676-5p, hsa-miR-4677-3p, hsa-miR-4677-5p, hsa-miR-4678, hsa-miR-4680-3p,
hsa-miR-4680-5p, hsa-miR-4682, hsa-miR-4683, hsa-miR-4684-5p, hsa-miR-4685-3p, hsa-miR-4685-5p, hsa-miR-4686, hsa-miR-4689, hsa-miR-4690-3p, hsa-miR-4690-5p, hsa-miR-4691-3p, hsa-miR-4691-5p, hsa-miR-4692, hsa-miR-4693-3p, hsa-miR-4693-5p, hsa-miR-4694-3p, hsa-miR-4695-3p, hsa-miR-4695-5p, hsa-miR-4698, hsa-miR-4700-3p, hsa-miR-4700-5p, hsa-miR-4701-5p, hsa-miR-4703-3p, hsa-miR-4708-5p, hsa-miR-4709-3p,
hsa-miR-4709-5p, hsa-miR-4710, hsa-miR-4712-3p, hsa-miR-4715-3p, hsa-miR-4715-5p, hsa-miR-4716-3p, hsa-miR-4716-5p, hsa-miR-4717-3p, hsa-miR-4718, hsa-miR-4719, hsa-miR-4720-3p, hsa-miR-4721, hsa-miR-4722-3p, hsa-miR-4722-5p, hsa-miR-4723-3p, hsa-miR-4723-5p, hsa-miR-4724-5p, hsa-miR-4725-3p, hsa-miR-4725-5p, hsa-miR-4727-5p, hsa-miR-4728-5p, hsa-miR-4729, hsa-miR-4731-3p, hsa-miR-4731-5p, hsa-miR-4732-5p,
hsa-miR-4733-5p, hsa-miR-4735-3p, hsa-miR-4735-5p, hsa-miR-4736, hsa-miR-4739, hsa-miR-4741, hsa-miR-4742-3p, hsa-miR-4742-5p, hsa-miR-4743-3p, hsa-miR-4743-5p, hsa-miR-4746-3p, hsa-miR-4747-5p, hsa-miR-4748, hsa-miR-4753-3p, hsa-miR-4753-5p, hsa-miR-4755-3p, hsa-miR-4755-5p, hsa-miR-4756-3p, hsa-miR-4756-5p, hsa-miR-4757-3p, hsa-miR-4757-5p, hsa-miR-4758-3p, hsa-miR-4761-3p, hsa-miR-4761-5p, hsa-miR-4762-5p,
hsa-miR-4763-3p, hsa-miR-4763-5p, hsa-miR-4768-3p, hsa-miR-4768-5p, hsa-miR-4769-3p, hsa-miR-4770, hsa-miR-4772-3p, hsa-miR-4773, hsa-miR-4774-3p, hsa-miR-4774-5p, hsa-miR-4775, hsa-miR-4776-5p, hsa-miR-4778-3p, hsa-miR-4779, hsa-miR-4781-3p, hsa-miR-4781-5p, hsa-miR-4782-5p, hsa-miR-4783-5p, hsa-miR-4784, hsa-miR-4786-3p, hsa-miR-4786-5p, hsa-miR-4789-3p, hsa-miR-4789-5p, hsa-miR-4793-3p, hsa-miR-4793-5p,
hsa-miR-4795-3p, hsa-miR-4795-5p, hsa-miR-4796-3p, hsa-miR-4796-5p, hsa-miR-4797-3p, hsa-miR-4797-5p, hsa-miR-4799-5p, hsa-miR-4800-5p, hsa-miR-4801, hsa-miR-4802-3p, hsa-miR-4803, hsa-miR-4804-3p, hsa-miR-483-3p, hsa-miR-483-5p, hsa-miR-484, hsa-miR-485-5p, hsa-miR-486-3p, hsa-miR-486-5p, hsa-miR-487a-3p, hsa-miR-487b-3p, hsa-miR-488-3p, hsa-miR-488-5p, hsa-miR-490-3p, hsa-miR-490-5p, hsa-miR-491-3p,
hsa-miR-491-5p, hsa-miR-494-3p, hsa-miR-495-3p, hsa-miR-495-5p, hsa-miR-496, hsa-miR-497-3p, hsa-miR-497-5p, hsa-miR-498-5p, hsa-miR-4999-5p, hsa-miR-499a-3p, hsa-miR-499a-5p, hsa-miR-499b-3p, hsa-miR-5000-3p, hsa-miR-5000-5p, hsa-miR-5001-3p, hsa-miR-5001-5p, hsa-miR-5002-5p, hsa-miR-5003-5p, hsa-miR-5006-3p, hsa-miR-5006-5p, hsa-miR-5007-5p, hsa-miR-5008-5p, hsa-miR-5009-3p, hsa-miR-5009-5p, hsa-miR-500a-3p,
hsa-miR-500a-5p, hsa-miR-500b-3p, hsa-miR-501-3p, hsa-miR-501-5p, hsa-miR-5010-3p, hsa-miR-5010-5p, hsa-miR-5011-3p, hsa-miR-5011-5p, hsa-miR-502-3p, hsa-miR-502-5p, hsa-miR-503-3p, hsa-miR-503-5p, hsa-miR-504-3p, hsa-miR-504-5p, hsa-miR-5047, hsa-miR-505-3p, hsa-miR-506-3p, hsa-miR-506-5p, hsa-miR-507, hsa-miR-508-3p, hsa-miR-508-5p, hsa-miR-5087, hsa-miR-5088-3p, hsa-miR-5089-3p, hsa-miR-509-3-5p,
hsa-miR-509-5p, hsa-miR-5091, hsa-miR-5092, hsa-miR-510-3p, hsa-miR-510-5p, hsa-miR-511-3p, hsa-miR-512-5p, hsa-miR-513a-3p, hsa-miR-513a-5p, hsa-miR-513b-3p, hsa-miR-513b-5p, hsa-miR-513c-3p, hsa-miR-514a-5p, hsa-miR-515-3p, hsa-miR-515-5p, hsa-miR-516a-3p, hsa-miR-516b-3p, hsa-miR-516b-5p, hsa-miR-517-5p, hsa-miR-5187-5p, hsa-miR-5189-5p, hsa-miR-518a-5p, hsa-miR-518c-5p, hsa-miR-518d-5p, hsa-miR-518e-5p,
hsa-miR-518f-5p, hsa-miR-5190, hsa-miR-5191, hsa-miR-5192, hsa-miR-5193, hsa-miR-5194, hsa-miR-5196-3p, hsa-miR-5196-5p, hsa-miR-5197-3p, hsa-miR-5197-5p, hsa-miR-519a-3p, hsa-miR-519a-5p, hsa-miR-519b-3p, hsa-miR-519b-5p, hsa-miR-519c-3p, hsa-miR-519c-5p, hsa-miR-519d-3p, hsa-miR-519d-5p, hsa-miR-519e-3p, hsa-miR-519e-5p, hsa-miR-520a-3p, hsa-miR-520a-5p, hsa-miR-520b-3p, hsa-miR-520c-3p, hsa-miR-520c-5p,
hsa-miR-520d-5p, hsa-miR-520f-3p, hsa-miR-520g-3p, hsa-miR-520g-5p, hsa-miR-520h, hsa-miR-522-5p, hsa-miR-523-5p, hsa-miR-524-5p, hsa-miR-525-5p, hsa-miR-526a-5p, hsa-miR-526b-3p, hsa-miR-526b-5p, hsa-miR-527, hsa-miR-539-5p, hsa-miR-541-3p, hsa-miR-541-5p, hsa-miR-542-3p, hsa-miR-543, hsa-miR-544a, hsa-miR-544b, hsa-miR-545-3p, hsa-miR-548a-5p, hsa-miR-548aa, hsa-miR-548ab, hsa-miR-548ac,
hsa-miR-548ad-5p, hsa-miR-548ae-3p, hsa-miR-548ae-5p, hsa-miR-548ag, hsa-miR-548ah-3p, hsa-miR-548ah-5p, hsa-miR-548ai, hsa-miR-548aj-3p, hsa-miR-548aj-5p, hsa-miR-548ak, hsa-miR-548am-3p, hsa-miR-548am-5p, hsa-miR-548an, hsa-miR-548ap-3p, hsa-miR-548ap-5p, hsa-miR-548aq-3p, hsa-miR-548aq-5p, hsa-miR-548ar-5p, hsa-miR-548as-3p, hsa-miR-548as-5p, hsa-miR-548au-3p, hsa-miR-548au-5p, hsa-miR-548av-3p, hsa-miR-548av-5p, hsa-miR-548aw,
hsa-miR-548ay-5p, hsa-miR-548az-5p, hsa-miR-548b-3p, hsa-miR-548b-5p, hsa-miR-548ba, hsa-miR-548bb-3p, hsa-miR-548bb-5p, hsa-miR-548c-3p, hsa-miR-548c-5p, hsa-miR-548d-3p, hsa-miR-548d-5p, hsa-miR-548e-5p, hsa-miR-548f-5p, hsa-miR-548g-3p, hsa-miR-548g-5p, hsa-miR-548h-3p, hsa-miR-548h-5p, hsa-miR-548i, hsa-miR-548j-3p, hsa-miR-548j-5p, hsa-miR-548k, hsa-miR-548m, hsa-miR-548n, hsa-miR-548o-5p, hsa-miR-548s,
hsa-miR-548t-3p, hsa-miR-548t-5p, hsa-miR-548u, hsa-miR-548v, hsa-miR-548w, hsa-miR-548x-3p, hsa-miR-548x-5p, hsa-miR-548y, hsa-miR-548z, hsa-miR-550a-3p, hsa-miR-551b-5p, hsa-miR-552-3p, hsa-miR-552-5p, hsa-miR-556-5p, hsa-miR-557, hsa-miR-5572, hsa-miR-558, hsa-miR-5580-3p, hsa-miR-5581-3p, hsa-miR-5581-5p, hsa-miR-5582-3p, hsa-miR-5582-5p, hsa-miR-5585-3p, hsa-miR-5587-5p, hsa-miR-5589-3p,
hsa-miR-5589-5p, hsa-miR-559, hsa-miR-5590-3p, hsa-miR-5591-3p, hsa-miR-5591-5p, hsa-miR-561-3p, hsa-miR-562, hsa-miR-563, hsa-miR-564, hsa-miR-567, hsa-miR-568, hsa-miR-5680, hsa-miR-5681a, hsa-miR-5682, hsa-miR-5683, hsa-miR-5685, hsa-miR-5688, hsa-miR-569, hsa-miR-5691, hsa-miR-5692a, hsa-miR-5692b, hsa-miR-5692c, hsa-miR-5693, hsa-miR-5694, hsa-miR-5695,
hsa-miR-5696, hsa-miR-5698, hsa-miR-5699-5p, hsa-miR-570-3p, hsa-miR-570-5p, hsa-miR-5700, hsa-miR-5701, hsa-miR-5702, hsa-miR-5703, hsa-miR-5706, hsa-miR-573, hsa-miR-5739, hsa-miR-574-3p, hsa-miR-574-5p, hsa-miR-575, hsa-miR-576-3p, hsa-miR-576-5p, hsa-miR-577, hsa-miR-578, hsa-miR-5787, hsa-miR-579-3p, hsa-miR-582-5p, hsa-miR-583, hsa-miR-584-3p, hsa-miR-584-5p,
hsa-miR-585-3p, hsa-miR-585-5p, hsa-miR-586, hsa-miR-588, hsa-miR-590-3p, hsa-miR-590-5p, hsa-miR-591, hsa-miR-593-3p, hsa-miR-593-5p, hsa-miR-595, hsa-miR-598-5p, hsa-miR-599, hsa-miR-603, hsa-miR-605-3p, hsa-miR-605-5p, hsa-miR-606, hsa-miR-6072, hsa-miR-6074, hsa-miR-6076, hsa-miR-6077, hsa-miR-608, hsa-miR-6085, hsa-miR-6086, hsa-miR-6088, hsa-miR-6090,
hsa-miR-610, hsa-miR-612, hsa-miR-6124, hsa-miR-6126, hsa-miR-613, hsa-miR-6132, hsa-miR-6134, hsa-miR-615-3p, hsa-miR-616-3p, hsa-miR-616-5p, hsa-miR-618, hsa-miR-619-3p, hsa-miR-619-5p, hsa-miR-620, hsa-miR-622, hsa-miR-623, hsa-miR-624-3p, hsa-miR-625-3p, hsa-miR-625-5p, hsa-miR-627-3p, hsa-miR-629-3p, hsa-miR-630, hsa-miR-631, hsa-miR-633, hsa-miR-637,
hsa-miR-640, hsa-miR-641, hsa-miR-642a-3p, hsa-miR-642a-5p, hsa-miR-642b-3p, hsa-miR-642b-5p, hsa-miR-643, hsa-miR-646, hsa-miR-647, hsa-miR-648, hsa-miR-6499-3p, hsa-miR-650, hsa-miR-6500-3p, hsa-miR-6500-5p, hsa-miR-6501-3p, hsa-miR-6501-5p, hsa-miR-6503-3p, hsa-miR-6504-3p, hsa-miR-6506-5p, hsa-miR-651-3p, hsa-miR-6511a-5p, hsa-miR-6512-3p, hsa-miR-6513-3p, hsa-miR-6513-5p, hsa-miR-6514-3p,
hsa-miR-6515-5p, hsa-miR-6516-5p, hsa-miR-652-3p, hsa-miR-653-3p, hsa-miR-653-5p, hsa-miR-654-3p, hsa-miR-654-5p, hsa-miR-655-3p, hsa-miR-655-5p, hsa-miR-658, hsa-miR-660-3p, hsa-miR-661, hsa-miR-663a, hsa-miR-664a-3p, hsa-miR-664b-3p, hsa-miR-665, hsa-miR-668-3p, hsa-miR-670-3p, hsa-miR-670-5p, hsa-miR-671-5p, hsa-miR-6715a-3p, hsa-miR-6715b-3p, hsa-miR-6715b-5p, hsa-miR-6716-5p, hsa-miR-6717-5p,
hsa-miR-6720-5p, hsa-miR-6721-5p, hsa-miR-6726-3p, hsa-miR-6726-5p, hsa-miR-6727-3p, hsa-miR-6728-3p, hsa-miR-6731-3p, hsa-miR-6732-3p, hsa-miR-6733-5p, hsa-miR-6734-3p, hsa-miR-6734-5p, hsa-miR-6735-3p, hsa-miR-6735-5p, hsa-miR-6736-3p, hsa-miR-6737-5p, hsa-miR-6738-3p, hsa-miR-6738-5p, hsa-miR-6739-5p, hsa-miR-6741-3p, hsa-miR-6742-3p, hsa-miR-6744-3p, hsa-miR-6745, hsa-miR-6746-5p, hsa-miR-6747-3p, hsa-miR-6747-5p,
hsa-miR-6748-3p, hsa-miR-6748-5p, hsa-miR-6749-3p, hsa-miR-675-5p, hsa-miR-6751-5p, hsa-miR-6752-5p, hsa-miR-6754-5p, hsa-miR-6756-3p, hsa-miR-6756-5p, hsa-miR-6757-3p, hsa-miR-6758-3p, hsa-miR-6758-5p, hsa-miR-6759-3p, hsa-miR-6759-5p, hsa-miR-676-5p, hsa-miR-6760-3p, hsa-miR-6760-5p, hsa-miR-6762-3p, hsa-miR-6763-5p, hsa-miR-6764-3p, hsa-miR-6765-3p, hsa-miR-6766-5p, hsa-miR-6768-3p, hsa-miR-6768-5p, hsa-miR-6769a-5p,
hsa-miR-6769b-3p, hsa-miR-6769b-5p, hsa-miR-6770-3p, hsa-miR-6770-5p, hsa-miR-6771-5p, hsa-miR-6772-3p, hsa-miR-6773-3p, hsa-miR-6777-3p, hsa-miR-6777-5p, hsa-miR-6778-3p, hsa-miR-6778-5p, hsa-miR-6779-5p, hsa-miR-6780a-3p, hsa-miR-6780a-5p, hsa-miR-6780b-5p, hsa-miR-6781-3p, hsa-miR-6783-3p, hsa-miR-6785-5p, hsa-miR-6786-3p, hsa-miR-6786-5p, hsa-miR-6787-3p, hsa-miR-6789-3p, hsa-miR-6790-3p, hsa-miR-6791-3p, hsa-miR-6791-5p,
hsa-miR-6792-3p, hsa-miR-6793-3p, hsa-miR-6793-5p, hsa-miR-6794-5p, hsa-miR-6795-3p, hsa-miR-6795-5p, hsa-miR-6797-3p, hsa-miR-6797-5p, hsa-miR-6798-5p, hsa-miR-6799-5p, hsa-miR-6800-3p, hsa-miR-6800-5p, hsa-miR-6803-5p, hsa-miR-6804-5p, hsa-miR-6805-3p, hsa-miR-6806-3p, hsa-miR-6806-5p, hsa-miR-6807-3p, hsa-miR-6807-5p, hsa-miR-6808-3p, hsa-miR-6808-5p, hsa-miR-6809-3p, hsa-miR-6810-5p, hsa-miR-6811-3p, hsa-miR-6812-5p,
hsa-miR-6813-5p, hsa-miR-6814-5p, hsa-miR-6817-3p, hsa-miR-6817-5p, hsa-miR-6818-3p, hsa-miR-6818-5p, hsa-miR-6819-5p, hsa-miR-6820-3p, hsa-miR-6821-3p, hsa-miR-6821-5p, hsa-miR-6823-3p, hsa-miR-6823-5p, hsa-miR-6824-3p, hsa-miR-6825-5p, hsa-miR-6826-3p, hsa-miR-6828-5p, hsa-miR-6829-3p, hsa-miR-6829-5p, hsa-miR-6830-5p, hsa-miR-6831-3p, hsa-miR-6831-5p, hsa-miR-6832-3p, hsa-miR-6832-5p, hsa-miR-6833-3p, hsa-miR-6833-5p,
hsa-miR-6834-5p, hsa-miR-6835-3p, hsa-miR-6836-3p, hsa-miR-6836-5p, hsa-miR-6837-5p, hsa-miR-6838-5p, hsa-miR-6842-3p, hsa-miR-6842-5p, hsa-miR-6843-3p, hsa-miR-6844, hsa-miR-6845-3p, hsa-miR-6846-3p, hsa-miR-6847-3p, hsa-miR-6847-5p, hsa-miR-6848-3p, hsa-miR-6849-3p, hsa-miR-6851-5p, hsa-miR-6852-5p, hsa-miR-6853-5p, hsa-miR-6855-5p, hsa-miR-6856-3p, hsa-miR-6856-5p, hsa-miR-6857-5p, hsa-miR-6858-3p, hsa-miR-6858-5p,
hsa-miR-6859-3p, hsa-miR-6859-5p, hsa-miR-6860, hsa-miR-6862-5p, hsa-miR-6864-3p, hsa-miR-6866-3p, hsa-miR-6866-5p, hsa-miR-6867-3p, hsa-miR-6867-5p, hsa-miR-6868-3p, hsa-miR-6869-5p, hsa-miR-6870-3p, hsa-miR-6870-5p, hsa-miR-6871-3p, hsa-miR-6871-5p, hsa-miR-6872-3p, hsa-miR-6873-3p, hsa-miR-6873-5p, hsa-miR-6874-5p, hsa-miR-6875-3p, hsa-miR-6875-5p, hsa-miR-6876-5p, hsa-miR-6878-3p, hsa-miR-6878-5p, hsa-miR-6879-5p,
hsa-miR-6880-5p, hsa-miR-6881-3p, hsa-miR-6882-5p, hsa-miR-6883-3p, hsa-miR-6883-5p, hsa-miR-6884-3p, hsa-miR-6884-5p, hsa-miR-6885-3p, hsa-miR-6887-3p, hsa-miR-6887-5p, hsa-miR-6888-3p, hsa-miR-6888-5p, hsa-miR-6890-5p, hsa-miR-6891-3p, hsa-miR-6892-3p, hsa-miR-6893-5p, hsa-miR-6894-3p, hsa-miR-6894-5p, hsa-miR-6895-3p, hsa-miR-7-1-3p, hsa-miR-7-2-3p, hsa-miR-7-5p, hsa-miR-708-3p, hsa-miR-708-5p, hsa-miR-7106-5p,
hsa-miR-7107-5p, hsa-miR-7109-3p, hsa-miR-7109-5p, hsa-miR-711, hsa-miR-7110-3p, hsa-miR-7110-5p, hsa-miR-7111-3p, hsa-miR-7111-5p, hsa-miR-7112-3p, hsa-miR-7113-3p, hsa-miR-7113-5p, hsa-miR-7114-3p, hsa-miR-7114-5p, hsa-miR-7150, hsa-miR-7151-3p, hsa-miR-7151-5p, hsa-miR-7152-5p, hsa-miR-7154-3p, hsa-miR-7154-5p, hsa-miR-7158-3p, hsa-miR-7158-5p, hsa-miR-7159-3p, hsa-miR-7159-5p, hsa-miR-7160-5p, hsa-miR-7161-5p,
hsa-miR-7162-3p, hsa-miR-7162-5p, hsa-miR-718, hsa-miR-744-3p, hsa-miR-744-5p, hsa-miR-7515, hsa-miR-758-3p, hsa-miR-758-5p, hsa-miR-759, hsa-miR-761, hsa-miR-762, hsa-miR-764, hsa-miR-765, hsa-miR-766-3p, hsa-miR-766-5p, hsa-miR-767-5p, hsa-miR-769-3p, hsa-miR-769-5p, hsa-miR-7703, hsa-miR-7706, hsa-miR-7843-5p, hsa-miR-7845-5p, hsa-miR-7847-3p, hsa-miR-7849-3p, hsa-miR-7850-5p,
hsa-miR-7851-3p, hsa-miR-7852-3p, hsa-miR-7854-3p, hsa-miR-7856-5p, hsa-miR-7973, hsa-miR-7977, hsa-miR-802, hsa-miR-8052, hsa-miR-8053, hsa-miR-8054, hsa-miR-8055, hsa-miR-8058, hsa-miR-8060, hsa-miR-8062, hsa-miR-8063, hsa-miR-8065, hsa-miR-8066, hsa-miR-8068, hsa-miR-8069, hsa-miR-8070, hsa-miR-8076, hsa-miR-8077, hsa-miR-8080, hsa-miR-8082, hsa-miR-8083,
hsa-miR-8084, hsa-miR-8087, hsa-miR-8089, hsa-miR-8485, hsa-miR-873-5p, hsa-miR-874-3p, hsa-miR-874-5p, hsa-miR-875-3p, hsa-miR-876-3p, hsa-miR-877-3p, hsa-miR-877-5p, hsa-miR-885-5p, hsa-miR-887-3p, hsa-miR-887-5p, hsa-miR-888-5p, hsa-miR-890, hsa-miR-891a-3p, hsa-miR-891b, hsa-miR-892a, hsa-miR-892b, hsa-miR-892c-3p, hsa-miR-9-3p, hsa-miR-9-5p, hsa-miR-920, hsa-miR-922,
hsa-miR-924, hsa-miR-92a-1-5p, hsa-miR-92a-2-5p, hsa-miR-92a-3p, hsa-miR-92b-3p, hsa-miR-92b-5p, hsa-miR-93-3p, hsa-miR-93-5p, hsa-miR-933, hsa-miR-935, hsa-miR-936, hsa-miR-937-5p, hsa-miR-939-3p, hsa-miR-939-5p, hsa-miR-940, hsa-miR-941, hsa-miR-942-3p, hsa-miR-942-5p, hsa-miR-944, hsa-miR-95-3p, hsa-miR-95-5p, hsa-miR-9500, hsa-miR-96-3p, hsa-miR-96-5p, hsa-miR-98-3p,
hsa-miR-98-5p, hsa-miR-99a-5p, hsa-miR-99b-5p
